Organism: Caenorhabditis elegans
Source: Gene Ontology annotations
Aspect: cellular component
Evidence codes: IBA biological aspect of ancestor; IDA direct assay; IEA electronic annotation

Genes annotated directly (7):
- ajm-1: is active in, IBA | located in, IDA PMID:11715019; IDA PMID:14729475
- dec-7 (Defecation cycle abnormal dec-7): is active in, IDA (part of intestinal cell) PMID:37067458
- dlg-1 (Disks large homolog 1): located in, IDA PMID:11161560; IDA PMID:14729475; IDA (part of intestinal cell) PMID:15063180; IDA (part of intestinal cell; part of seam cell) PMID:27506200; 1 more
- exc-4 (Chloride intracellular channel exc-4): located in, IDA PMID:14684823; IDA PMID:16737711
- hmp-1 (Alpha-catenin-like protein hmp-1;Vinculin): located in, IDA PMID:14729475
- par-3 (PDZ domain-containing protein;Partitioning defective protein 3): is active in, IBA
- vha-17 (V-type proton ATPase subunit e): located in, IDA PMID:15866168

Further genes annotated to more specific terms (4):
par-6 F59C12.3 zoo-1 lin-7

GO term: apical junction complex
A functional unit located near the cell apex at the points of contact between epithelial cells, which in vertebrates is composed of the tight junction, the zonula adherens, and desmosomes and in some invertebrates, such as Drosophila, is composed of the subapical complex (SAC), the zonula adherens and the septate junction. Functions in the regulation of cell polarity, tissue integrity and intercellular adhesion and permeability.
Identifier: GO:0043296
Synonyms: apical cell junction complex; apical junction
Parent terms: is a cell-cell junction
Child terms with annotated genes: bicellular tight junction (4)
